presynaptic actin cytoskeleton organization
Mus musculus, Gene Ontology annotations

A process that is carried out at the cellular level which results in the assembly, arrangement of constituent parts, or disassembly of cytoskeletal structures comprising actin filaments and their associated proteins in the presynaptic actin cytoskeleton.

Identifier: GO:0099140
Parent terms: is a actin cytoskeleton organization; is a presynaptic cytoskeleton organization
Aspect: biological process
Evidence codes: EXP inferred from experiment; IDA direct assay; IEA electronic annotation; IEP expression pattern; IMP mutant phenotype; ISO sequence orthology

Genes annotated directly (7):
- Daam1 (dishevelled associated activator of morphogenesis 1): involved in, ISO
- Pfn2 (profilin 2): involved in, EXP (occurs in hippocampal formation) PMID:21976510; IDA (occurs in hippocampal formation) PMID:21976510; IMP (occurs in hippocampal formation) PMID:21976510
- Pls3 (plastin 3 (T-isoform)): involved in, IEA
- Cap2 (cyclase associated actin cytoskeleton regulatory protein 2): involved in, IDA (occurs in cerebral cortex) PMID:27507934; IEP (occurs in cerebral cortex) PMID:27507934; IMP (occurs in cerebral cortex) PMID:27507934
- Pclo (piccolo (presynaptic cytomatrix protein)): involved in, EXP (occurs in hippocampal formation) PMID:21976510; IDA (occurs in hippocampal formation) PMID:21976510; IMP (occurs in hippocampal formation) PMID:21976510
- Tln2 (talin 2): involved in, ISO
- Arhgef7 (Rho guanine nucleotide exchange factor): involved in, ISO
